# GOBP_OLIGODENDROCYTE_DEVELOPMENT

Organism: Mus musculus
Source: MSigDB 2026.2.Mm, GO biological process

oligodendrocyte development

Members (54):
- Cntn1 (contactin 1)
- Cntn2 (contactin 2)
- Smarca4 (SWI/SNF related, matrix associated, actin dependent regulator of chromatin, subfamily a, member 4)
- Sox10 (SRY (sex determining region Y)-box 10)
- Eif2b1 (eukaryotic translation initiation factor 2B, subunit alpha)
- Abca2 (ATP-binding cassette, sub-family A member 2)
- Med12 (mediator complex subunit 12)
- Fgfr3 (fibroblast growth factor receptor 3)
- Cd9 (CD9 antigen)
- Nsun5 (NOL1/NOP2/Sun domain family, member 5)
- Lpar1 (lysophosphatidic acid receptor 1)
- Eif2b4 (eukaryotic translation initiation factor 2B, subunit 4 delta)
- Clu (clusterin)
- Zfp488 (zinc finger protein 488)
- Eif2b2 (eukaryotic translation initiation factor 2B, subunit 2 beta)
- Nkx6-2 (NK6 homeobox 2)
- Ckap5 (cytoskeleton associated protein 5)
- Ascl1 (achaete-scute family bHLH transcription factor 1)
- Cntnap2 (contactin associated protein-like 2)
- Mag (myelin-associated glycoprotein)
- Hes5 (hes family bHLH transcription factor 5)
- Nkx2-2 (NK2 homeobox 2)
- Tcf7l2 (transcription factor 7 like 2, T cell specific, HMG box)
- Pten (phosphatase and tensin homolog)
- Tlr2 (toll-like receptor 2)
- Ercc2 (excision repair cross-complementing rodent repair deficiency, complementation group 2)
- Sox11 (SRY (sex determining region Y)-box 11)
- Eif2b5 (eukaryotic translation initiation factor 2B, subunit 5 epsilon)
- Shh (sonic hedgehog signaling molecule)
- Hdac11 (histone deacetylase 11)
- Fa2h (fatty acid 2-hydroxylase)
- Kcnj10 (potassium inwardly-rectifying channel, subfamily J, member 10)
- Cntnap1 (contactin associated protein-like 1)
- Tppp (tubulin polymerization promoting protein)
- B4galt5 (UDP-Gal:betaGlcNAc beta 1,4-galactosyltransferase, polypeptide 5)
- Eif2b3 (eukaryotic translation initiation factor 2B, subunit 3)
- Ncstn (nicastrin)
- Mios (meiosis regulator for oocyte development)
- B4galt6 (UDP-Gal:betaGlcNAc beta 1,4-galactosyltransferase, polypeptide 6)
- Gpm6b (glycoprotein m6b)
- Id2 (inhibitor of DNA binding 2)
- 9630013A20Rik (RIKEN cDNA 9630013A20 gene)
- Olig1 (oligodendrocyte transcription factor 1)
- Plp1 (proteolipid protein (myelin) 1)
- Gstp1 (glutathione S-transferase, pi 1)
- Enpp1 (ectonucleotide pyrophosphatase/phosphodiesterase 1)
- Tgfb1 (transforming growth factor, beta 1)
- Id4 (inhibitor of DNA binding 4)
- Ccdc39 (coiled-coil domain containing 39)
- Cadm4 (cell adhesion molecule 4)
- Ulk4 (unc-51-like kinase 4)
- Myrf (myelin regulatory factor)
- Tenm4 (teneurin transmembrane protein 4)
- Wasf3 (WASP family, member 3)

Exact source: GO:0014003
